# Naive CD8+ T cell, Blood

Organism: Homo sapiens
Source: CellMarker 2.0
Tissue: Blood
Condition: normal

Marker genes (19):
- CD3: experiment (PMID 30885223, 30953609, 35013369, 35027754)
- MYC (MYC proto-oncogene, bHLH transcription factor): experiment (PMID 32351704)
- SELL (selectin L): experiment (PMID 32351704, 32796814, 34282123, 34899693)
- SOCS3 (suppressor of cytokine signaling 3): experiment (PMID 32351704)
- LEF1 (lymphoid enhancer binding factor 1): experiment (PMID 32042196, 32351704, 32796814, 34282123, 34899693)
- CD3E (CD3 epsilon subunit of T-cell receptor complex): experiment (PMID 32796814)
- CD8A (CD8 subunit alpha): experiment (PMID 35027754)
- S1PR1 (sphingosine-1-phosphate receptor 1): experiment (PMID 32796814)
- CD4 (CD4 molecule): experiment (PMID 32796814)
- TSHZ2 (teashirt zinc finger homeobox 2): experiment (PMID 32351704)
- RCAN3 (regulator of calcineurin 3): experiment (PMID 32351704)
- MAL (mal, T cell differentiation protein (MAL blood group)): experiment (PMID 32351704)
- CD45RA: experiment (PMID 30885223, 30953609, 34802108, 35027754)
- NOSIP (nitric oxide synthase interacting protein): experiment (PMID 32351704)
- CD28 (CD28 molecule): experiment (PMID 32796814)
- TCF7 (transcription factor 7): experiment (PMID 32042196, 32351704, 32796814, 34282123, 34899693)
- CD27 (CD27 molecule): experiment (PMID 30953609, 32796814, 35027754)
- CD8B (CD8 subunit beta): experiment (PMID 32796814)
- CCR7 (C-C motif chemokine receptor 7): experiment (PMID 30885223, 30953609, 32042196, 32351704, 32796814, 34282123, 34802108, 34899693, 35013369)

Papers: Expansion and activation of distinct central memory T lymphocyte subsets in complex regional pain syndrome. Journal of neuroinflammation 2019 (PMID 30885223) | Partial remission and early stages of pediatric type 1 diabetes display immunoregulatory changes. A pilot study. Translational research : the journal of laboratory and clinical medicine 2019 (PMID 30953609) | Peripheral CD8 + T cell characteristics associated with durable responses to immune checkpoint blockade in patients with metastatic melanoma. Nature medicine 2020 (PMID 32042196) | Single-cell RNA sequencing reveals the heterogeneity of liver-resident immune cells in human. Cell discovery 2020 (PMID 32351704) | Adaptive immune responses to SARS-CoV-2 infection in severe versus mild individuals. Signal transduction and targeted therapy 2020 (PMID 32796814) | Single-cell transcriptome and TCR profiling reveal activated and expanded T cell populations in Parkinson's disease. Cell discovery 2021 (PMID 34282123) | Immunological Evaluation of Patients Affected with Jacobsen Syndrome Reveals Profound Not Age-Related Lymphocyte Alterations. Journal of clinical immunology 2021 (PMID 34802108) | Single-Cell Immunogenomic Approach Identified SARS-CoV-2 Protective Immune Signatures in Asymptomatic Direct Contacts of COVID-19 Cases. Frontiers in immunology 2021 (PMID 34899693)
